Transcription factor: ZNF808 (zinc finger protein 808)
Species: Homo sapiens
Database: ChEA3 tissue library, urinary
Content: genes co-expressed with the factor in samples of this tissue

Co-expressed genes (300):
ZNF611 ZNF846 TULP4 ZNF91 ZNF160 DIP2C-AS1 SMG1P1 ZNF564 LONP2 ACTR3C SPG11 ZNF321P ZNF28 RP11-255H23.2 ZNF600 ZNF525 AP000769.1 ZNF417 ZNF493 CCSER1 SMG1 ZNF528 ZNF816 LIMD1 ZNF587B
ZNF552 VPS13C ZNF586 PFN1P2 PSMD10P1 USP3 RP11-1023L17.1 ATOSA ZNF141 NFAT5 ZNF442 RP11-420A21.1 ZNF440 ZNF708 ZNF701 ZNF836 TIGD1 ARAP2 TET2 RP11-705C15.2 SIDT1 RP5-1021I20.4 RP11-453N18.1 USP31 IPO5P1
RP11-22B10.3 FRY ZNF280D OMG INO80D ZNF254 CDC42EP3P1 ELK4 B4GALNT2 RP5-1049G16.4 ZNF320 TAOK1 LCOR LNPEP AAK1 REL NF1 ZNF717 ZNF83 ZNF626 VPS13D ZNF736 BNIP3P8 ZNF433 ZNF562
ZNF700 MLYCD SZT2 ZNF252P ARID1B ADGB BNIP3P25 NOTCH2NLA RP11-8L18.3 WDFY3 IQANK1 MCTP2 GDAP2 POLR1HASP BLTP1 NAALADL2 DGKH RP11-332O19.2 SCAF11 SPDYE5 RP1-315G1.1 IKZF2 USP34 PATJ ZNF439
CRIPTOP5 KMT2C AC006116.20 BNIP3P26 ZNF264 RP11-507K12.1 TANC2 ZNF799 ZNF790 BAZ2B RAB11FIP1P1 TMEM63A ZNF69 RP11-252A24.2 CFAP44 ZNF44 NPIPB4 ZNF154 RP11-351O1.4 TMC7 LPP FDPSP7 RNF213 ZNF441 DDX18P5
GPATCH2L ARFGEF3 CYP19A1 GAPDHP42 VPS13B CMYA5 RABGAP1L MLH3 CTD-2062A1.2 USF3 SLX4IP IRAG2 RPL18P10 CFLAR HLA-DQA1 SMG1P3 ZNF75BP FBXL4 CTC-527H23.1 ZNF33A SMG1P4 RP1-168P16.3 ZNF43 MINDY2 WASH5P
POU5F2 GS1-165B14.2 TRIM38 CTB-20D2.1 RP11-793H13.12 CHD9 SERINC5 BRAF KIF28P ZNF292 ZNF561 RP11-631M21.7 CTD-2331H12.8 GANC CTD-2554C21.2 ZNF33B ZNF814 TPM3P9 FRYL RP1-95L4.2 DLEU1 RP11-274B21.1 BNIP3P39 SPDYE16 BNIP3P10
STON2 RP11-829H16.5 CENPUP2 SLC68A2P NDUFS5P1 ATF7IP POLR2J2 ZBTB37 RP11-556O9.4 DENND2D ANKMY1 MARK3P1 ZNF737 ZNF813 NAIP ZNF81 ADAM20 SDR42E1 NPAS2 FNTA SETMAR TAF1 POC1B FSIP2 ZNF75D
NBPF12 ENTPD3 TTC6 ZNF107 RC3H1 ZNF468 RPL9P30 ICA1 SPATA31G1 MAPK10 AVL9 SGPL1 TBX3 ALOX12P2 ESR2 ACOT11 AC006461.2 RP11-188C12.2 ZNF211 ZNF880 ZNF518A AC002543.2 SACK1F KRR1P1 RP11-351O1.3
ZNF559-ZNF177 FRK RRN3P3 DTWD1 TRIM4 TRMT44 RSKR ZNF460 SYNRG ERVW-1 DIS3L2 CACNB2 EMP2 KARS1P1 DMAC2L MTERF1 BMP2KL BNIP3P42 GS1-124K5.2 SPDYE10 PPP1R11P2 ACP6 SFT2D2 RCAN3 LRRC37B
TRIM13 RP11-180P8.4 PGAP1 TMEM154 ATP8B1 TRAK1 FER1L4 ZNF776 COX6CP14 HSD17B2 CACNA1D SORL1 NBPF1 RP11-124L9.1 MKLN1 MCPH1 MR1 RWDD4P1 AC002429.5 OR7A19P RP11-74D7.1 CICP14 ITPRIPL2 ZNF573 RPL37P1
CYP4F12 ZNF37A MAST4 ASH1L SPDYE3 ZNF429 BRI3BPP1 ADAM32 HMBOX1 ZKSCAN1 ANKRD20A5P ZNF551 CTD-2331H12.5 ZNF780B NPAP1 AHR TMEM260 ZNF571 RP11-995C19.2 RP11-474L11.5 WDR74 NUTM2B ZNF605 GTF2I ANKRD50
